Organism: Drosophila melanogaster
Source: Alliance of Genome Resources curated wild-type expression

Genes expressed here (1):
- fru (fruitless): (adult stage, immunohistochemistry) PMID:24440391; (adult stage, in situ reporter) PMID:18786359; 1 more

Structure: adult fruitless aDT-d (male) neuron
Adult male fruitless neuron with its soma in the anterior brain between the antennal lobe and ventrolateral protocerebrum (Cachero et al., 2010). It arborizes ipsilaterally in the superior protocerebrum (Cachero et al., 2010). It has an additional, more ventromedial arbor compared to the female equivalent (Cachero et al., 2010).
Identifier: FBbt:00110581
Synonyms: male aDT-d neuron; male AL1 neuron
Parent terms: is a adult fruitless aDT-d neuron; part of male organism
